Disease: immunodeficiency, developmental delay, and hypohomocysteinemia
Species: Rattus norvegicus
Database: Alliance of Genome Resources disease annotations
Description: An autosomal dominant intellectual developmental disorder characterized by immunodeficiency, mildly delayed psychomotor development, poor overall growth from infancy, and hypohomocysteinemia that has material basis in heterozygous mutation in the NFE2L2 gene on chromosome 2q31.
Identifier: DOID:0070747
Synonyms: IMDDHH
Parent terms: is a autosomal dominant intellectual developmental disorder; is a primary immunodeficiency disease; is a Developmental Disabilities; is a amino acid metabolic disorder
Evidence codes: IEA electronic annotation

Associated genes (1):
- Nfe2l2 (NFE2 like bZIP transcription factor 2): implicated via orthology, IEA based on NFE2L2 (Hsa)
